Organism: Homo sapiens
Source: CellMarker 2.0
Tissue: Skin
Condition: normal

Marker genes (7):
- CD8A (CD8 subunit alpha): experiment (PMID 33963011, 34040608)
- CD8B (CD8 subunit beta): experiment (PMID 33963011, 34040608)
- CX3CR1 (C-X3-C motif chemokine receptor 1): experiment (PMID 33651880)
- ENTPD1 (ectonucleoside triphosphate diphosphohydrolase 1): reported as CD39; experiment (PMID 33651880)
- GZMK (granzyme K): experiment (PMID 34040608)
- KLRK1 (killer cell lectin like receptor K1): reported as NKG2D; experiment (PMID 33651880)
- NKG7 (natural killer cell granule protein 7): experiment (PMID 34040608)

Cell type: CD8+ T cell, Skin
Cell Ontology: CL:0000625
Papers: Single-cell analyses identify circulating anti-tumor CD8 T cells and markers for their enrichment. The Journal of experimental medicine 2021 (PMID 33651880) | Predicting anti-PD-1 responders in malignant melanoma from the frequency of S100A9+ monocytes in the blood. Journal for immunotherapy of cancer 2021 (PMID 33963011) | Development and Validation of a CD8+ T Cell Infiltration-Related Signature for Melanoma Patients. Frontiers in immunology 2021 (PMID 34040608)
